# PD004692

Organism: Homo sapiens
Source: Probes & Drugs

Targets (7):
- MTCA2: biochemical pActivity 4.55
- MTCA1: biochemical pActivity 5.1
- CA2 (carbonic anhydrase 2): inhibitor; biochemical pActivity 6.3
- CA: biochemical pActivity 6.59; cellular pActivity 6.59
- CAN2: biochemical pActivity 6.36
- NCE103: biochemical pActivity 6.78
- CA1 (carbonic anhydrase 1): inhibitor; biochemical pActivity 5.17
